Gene set: PMC5756380-12885 2017 3907 MOESM2 ESM.xls-DEG-Up-Altered Vs Wild type-Table S2 List Of Upregulted Genes Obtained From The Differential Expression Of Altered Versus Wild Type Samples
Species: Homo sapiens
Database: Enrichr library Rummagene signatures
Study: PMC5756380
Set type: gene sets mined from supplementary tables of open-access papers
Resource: https://rummagene.com/

Labelled up (25):
AKR1C2, OSGIN1, GSTM3, AKR1B10, G6PD, ALDH3A1, AKR1B15, SPP1, SLC7A11, SRXN1, EPHX1, RAB6B, TXNRD1, AKR1C3, UCHL1, AKR1C4, NTRK2, GCLM, NQO1, GSTM4, GCLC, AKR1C1, MAP2, PGD, PTGR1
